# Nep2 (Neprilysin 2)

Organism: Drosophila melanogaster
Source: TFLink, small- and large-scale evidence

Targets (242):
Abd-B, Acbp1, Ahcy, alpha-Man-Ia, aqz, Arc1, ast, atl, Atpalpha, B4, bab1, Best1, betaTub60D, BigH1, bnl, c12.1, CCT5, Cct5-RB, CDase, Cdc14, Cen, Cftr, CG10431, CG10431-RA, CG10479,
CG10508, CG10508-RG, CG10508-RH, CG11071-RA, CG11362, CG11409, CG12014-RA, CG12065, CG12128, CG12128-RA, CG12290, CG1271, CG13806, CG13887, CG13887-RB, CG13887-RC, CG13928, CG14341, CG14434, CG14446-RA, CG14656-RA, CG14755-RA, CG15024, CG15460-RB, CG15460-RC,
CG15601, CG15930, CG16972, CG17544, CG17681, CG17681-RA, CG17735-RB, CG2162, CG2909, CG31287, CG31287-RA, CG31522, CG31522-RD, CG32264, CG32264-RB, CG32264-RE, CG32264-RF, CG32425, CG33080, CG33691-RB, CG34339-RB, CG34346-RD, CG34347, CG34352-RA, CG3632,
CG42389-RG, CG42550-RA, CG42788, CG42806-RB, CG4291, CG43204, CG43362, CG43736, CG44286, CG44774, CG5455, CG6006, CG6126, CG7029, CG7044, CG7208, CG7991, CG8379, CG8788, CG9798, cindr, ckd, COX7AL2, crp, Csk,
ct, ctrip, Cyp6a23, Cyp6v1, Cyp9f2, Dll, dlp, dpr13, dpr13-RB, dsx, dtn, Dus2, ec, Efhc1.1, Eip63F-1, ERp44, Esyt2, exu, fray, galla-1, gammaTub37C, glec, Gli, Gmap, Gpdh1,
Gprk2, Hel89B, His3.3A, His3.3B, HmgZ, Hr51, Hsp70Ba, Ids, InR, Itpr, jb, jog-RB, kek5, Kmn2, kuz, l(1)G0289, L2HGDH, La, Lac, LanA, LanB1, Lim1, mam, mamo, mamo-RC,
Meltrin, MESR4, MESR4-RB, MFS3, mgl, Mob2, Moe, mor, mt:ATPase6, mt:ATPase8, mt:CoI, mt:Cyt-b, mt:ND1, mt:ND3, mt:ND4L, mt:ND5, mtgo, Myo61F, Naa30A, Nedd4, Nelf-A, Nepl4, NetA, Nmnat, Ntan1,
ntc, Oda, PAN3, pdm3, PGRP-LF, pico, Piezo, pk, Pka-R2, pkaap, PNPase, Polr1D, prage, pre-mod(mdg4)-AD, ps, ps-RK, pyr, rad-RB, RapGAP1, RecQ5, RecQ5-RB, rho, RhoL, RpL18A, RtGEF,
rudhira, rut, Sc2, Sc2-RA, Sfp26Ad, Sfp36F, Sfp78E, shn, shn-RC, shot, sick, sim, Six4, Six4-RB, slbo, Socs36E, spirit, Spt6, sqh, SRPK, SRPK-RA, SRPK-RB, SRPK-RC, ssh, Su(z)2,
Tep4, TepIV-RA, tna, tna-RB, Tob, tou, Trf2, trio, trio-RA, trio-RE, twz, tx, Ubi-p63E, ush, Vha68-2, w, Wdr62
